Organism: Mus musculus
Source: miEAA, miRWalk GO mature

microRNAs (21):
- mmu-let-7b-5p
- mmu-miR-106a-5p
- mmu-miR-106b-5p
- mmu-miR-124-3p
- mmu-miR-126a-3p
- mmu-miR-132-3p
- mmu-miR-134-5p
- mmu-miR-15a-5p
- mmu-miR-17-5p
- mmu-miR-181a-5p
- mmu-miR-20a-5p
- mmu-miR-26a-5p
- mmu-miR-27a-3p
- mmu-miR-297a-5p
- mmu-miR-298-5p
- mmu-miR-340-5p
- mmu-miR-34b-5p
- mmu-miR-375-3p
- mmu-miR-503-5p
- mmu-miR-7b-5p
- mmu-miR-93-5p

microRNA set: GO0004879 ligand activated sequence specific dna binding rna polymerase ii transcription factor activity
